Set: sterol catabolic process
Species: Homo sapiens
Database: Harmonizome dataset GO Biological Process Annotations
Description: The chemical reactions and pathways resulting in the breakdown of sterols, steroids with one or more hydroxyl groups and a hydrocarbon side-chain in the molecule. (Gene Ontology, GO_0016127)
Link: http://amigo.geneontology.org/amigo/term/GO:0016127
Set type: biological process
Association: gene-biological process associations from curated gene annotations
Measurement: association by literature curation

Genes (10):
AKR1D1, APOE, CYP39A1, CYP46A1, CYP7A1, MT3, SCARB1, SCARF1, SNX17, TRERF1
